regulation of synapse disassembly
Homo sapiens, Harmonizome dataset SynGO Synaptic Gene Annotations

Set type: biological term
Association: gene-biological terms associations from curated gene annotations
Measurement: association by literature curation

Genes (11):
- PLXNC1 (plexin C1)
- SKP1 (S-phase kinase associated protein 1)
- EPHA4 (EPH receptor A4)
- SARM1 (sterile alpha and TIR motif containing 1)
- C1QL1 (complement C1q like 1)
- ADGRB3 (adhesion G protein-coupled receptor B3)
- VANGL2 (VANGL planar cell polarity protein 2)
- CD47 (CD47 molecule)
- ITGB1 (integrin subunit beta 1)
- CDK5 (cyclin dependent kinase 5)
- NGEF (neuronal guanine nucleotide exchange factor)
